Congenital diaphragmatic hernia
Homo sapiens, DisGeNET, curated associations

UMLS: C0235833
Class: Congenital Abnormality

Associated genes (21):
- GATA4 (GATA binding protein 4): score 0.46; CTD; 1 papers
- ZFPM2 (zinc finger protein, FOG family member 2): score 0.46; ORPHANET; 1 papers
- GATA6 (GATA binding protein 6): score 0.43; ORPHANET; 1 papers
- WT1 (WT1 transcription factor): score 0.43; CTD; 1 papers
- STAT3 (signal transducer and activator of transcription 3): score 0.32; CTD; 1 papers
- FREM1 (FRAS1 related extracellular matrix 1): score 0.32; CTD; 2 papers
- EPO (erythropoietin): score 0.31; CTD; 1 papers
- CCL2 (C-C motif chemokine ligand 2): score 0.31; CTD; 1 papers
- FGFRL1 (fibroblast growth factor receptor like 1): score 0.31; CTD; 1 papers
- KCNQ5 (potassium voltage-gated channel subfamily Q member 5): score 0.31; CTD; 1 papers
- RHOA (ras homolog family member A): score 0.30; CTD; 1 papers
- CCN2 (cellular communication network factor 2): score 0.30; CTD; 2 papers
- DES (desmin): score 0.30; CTD; 1 papers
- FOXF1 (forkhead box F1): score 0.30; CTD; 1 papers
- FOXC2 (forkhead box C2): score 0.30; CTD; 1 papers
- IGF1R (insulin like growth factor 1 receptor): score 0.30; CTD; 2 papers
- IGF2R (insulin like growth factor 2 receptor): score 0.30; CTD; 2 papers
- INSR (insulin receptor): score 0.30; CTD; 1 papers
- MYOD1 (myogenic differentiation 1): score 0.30; CTD; 1 papers
- PIM1 (Pim-1 proto-oncogene, serine/threonine kinase): score 0.30; CTD; 1 papers
- WNT11 (Wnt family member 11): score 0.30; CTD; 1 papers
